Reduced maximal inspiratory pressure
Homo sapiens, Human Phenotype Ontology gene annotations

A decrease in the maximum amount of negative pressure a person can generate during an inhalation.

Identifier: HP:0012496
Parent terms: is a Weakness of muscles of respiration

Genes with this phenotype in their diseases (2):
- GAA (alpha glucosidase): Pompe disease, late-onset (OMIM:621314, 1/1)
- MYOT (myotilin): Distal myotilinopathy (ORPHA:98911, occasional)
